# TG(22:4(7Z,10Z,13Z,16Z)/22:5(4Z,7Z,10Z,13Z,16Z)/o-18:0)

Organism: Homo sapiens
Source: Harmonizome dataset HMDB Metabolites of Enzymes
Set type: metabolite
Association: protein-metabolite associations by manual literature curation
Measurement: association by literature curation

Genes (34):
PNPLA3, APOC3, PNLIPRP2, CES1, PNLIPRP1, MTTP, CD36, LIPC, LIPE, LIPG, CEL, APOA1, LPL, LIPA, APOE, PLB1, MOGAT3, LIPF, PNLIP, MGLL, APOA4, MOGAT1, PNPLA4, SLC27A1, CPT1B,
CPT2, APOB, DGAT2, APOA5, P4HB, DGAT1, MOGAT2, CETP, CPT1A

Link: http://www.hmdb.ca/metabolites/HMDB54846
